GO term: flavone metabolic process
Species: Mus musculus
Database: Gene Ontology annotations
Description: The chemical reactions and pathways involving flavones, a class of pigmented plant compounds based on 2-phenyl-4H-1-benzopyran-4-one (2-phenylchromone).
Identifier: GO:0051552
Synonyms: flavone metabolism
Parent terms: is a flavonoid metabolic process; is a pigment metabolic process
Child terms with annotated genes: quercetin catabolic process (1)
Aspect: biological process
Evidence codes: IBA biological aspect of ancestor; IEA electronic annotation; ISO sequence orthology

Genes annotated directly (1):
- Ugt1a1 (UDP glucuronosyltransferase 1 family, polypeptide A1): involved in, IBA; IEA; ISO

Genes annotated directly: involved in, IBA (6):
Ugt1a6b, Ugt1a8, Ugt1a2, Ugt1a9, Ugt1a7c, Ugt1a6a

Further genes annotated to more specific terms (1):
- Lct (lactase)
